# RPS11

Organism: Homo sapiens
Source: miEAA, miRTarBase mature

microRNAs (8):
hsa-miR-5582-5p, hsa-miR-4433b-5p, hsa-miR-5691, hsa-miR-6764-3p, hsa-miR-6763-3p, hsa-miR-6805-3p, hsa-miR-3194-3p, hsa-miR-6824-3p
